Propiomazine H1-Antihistamine Action
Mus musculus, PathWhiz, Enrichment Map gene sets

Identifier: PW063580
Note: members projected from human orthologs

Genes (8):
- Gnaq (guanine nucleotide binding protein, alpha q polypeptide)
- Gnb1 (guanine nucleotide binding protein (G protein), beta 1)
- Gng2 (guanine nucleotide binding protein (G protein), gamma 2)
- Hrh1 (histamine receptor H1)
- Itpr1 (inositol 1,4,5-trisphosphate receptor 1)
- Nfkb1 (nuclear factor of kappa light polypeptide gene enhancer in B cells 1, p105)
- Plcb1 (phospholipase C, beta 1)
- Prkcb (protein kinase C, beta)
